Organism: Bos taurus
Source: Gene Ontology annotations
Aspect: cellular component
Evidence codes: IEA electronic annotation

Genes annotated directly (1):
- VPS41: part of, IEA

GO term: lysosomal HOPS complex
Any HOPS complex that is part of a lysosomal membrane.
Identifier: GO:1902501
Synonyms: lysosomal membrane HOPS complex
Parent terms: is a vacuolar HOPS complex; part of lysosomal membrane
